microRNA set: ULK3
Species: Homo sapiens
Database: miEAA, NPInter mature

microRNAs (3):
hsa-miR-6866-3p, hsa-miR-744-3p, hsa-miR-670-5p
